Organism: Homo sapiens
Source: DIANA-TarBase v9

Targets supported by Chimeric fragments (2):
PDE12, MBNL2

Targets supported by PAR-CLIP (85):
- ADO (2-aminoethanethiol dioxygenase)
- AGO3 (argonaute RISC catalytic component 3)
- BCL11A (BCL11 transcription factor A)
- BDP1 (BDP1 general transcription factor IIIB subunit)
- BPNT2 (3'(2'), 5'-bisphosphate nucleotidase 2)
- BRI3BP (BRI3 binding protein)
- CBX8 (chromobox 8)
- CCND1 (cyclin D1)
- CDK6 (cyclin dependent kinase 6)
- CHD7 (chromodomain helicase DNA binding protein 7)
- CNNM2 (cyclin and CBS domain divalent metal cation transport mediator 2)
- DEK (DEK proto-oncogene)
- DLST (dihydrolipoamide S-succinyltransferase)
- DNAJB4 (DnaJ heat shock protein family (Hsp40) member B4)
- DUSP1 (dual specificity phosphatase 1)
- DYRK2 (dual specificity tyrosine phosphorylation regulated kinase 2)
- EFNB2 (ephrin B2)
- EIF3D (eukaryotic translation initiation factor 3 subunit D)
- ELOVL5 (ELOVL fatty acid elongase 5)
- FBXL20 (F-box and leucine rich repeat protein 20)
- FBXO28 (F-box protein 28)
- HIF1A (hypoxia inducible factor 1 subunit alpha)
- HMGB1 (high mobility group box 1)
- HNRNPA3 (heterogeneous nuclear ribonucleoprotein A3)
- HOXA9 (homeobox A9)
- IGF2BP1 (insulin like growth factor 2 mRNA binding protein 1)
- INSM1 (INSM transcriptional repressor 1)
- JUN (Jun proto-oncogene, AP-1 transcription factor subunit)
- KIAA1586 (KIAA1586)
- LARP4 (La ribonucleoprotein 4)
- LCOR (ligand dependent nuclear receptor corepressor)
- LMNB2 (lamin B2)
- LSM14A (LSM14A mRNA processing body assembly factor)
- MAPK1 (mitogen-activated protein kinase 1)
- MDM2 (MDM2 proto-oncogene)
- NF1 (neurofibromin 1)
- NKTR (natural killer cell triggering receptor)
- NME1 (NME/NM23 nucleoside diphosphate kinase 1)
- NOL7 (nucleolar protein 7)
- NR3C1 (nuclear receptor subfamily 3 group C member 1)
- OSBPL9 (oxysterol binding protein like 9)
- OTUD3 (OTU deubiquitinase 3)
- PAWR (pro-apoptotic WT1 regulator)
- PAX9 (paired box 9)
- PGK1 (phosphoglycerate kinase 1)
- PPIL1 (peptidylprolyl isomerase like 1)
- PPP2CA (protein phosphatase 2 catalytic subunit alpha)
- PRKCE (protein kinase C epsilon)
- PRR14L (proline rich 14 like)
- PSMA2 (proteasome 20S subunit alpha 2)
- PSMD12 (proteasome 26S subunit, non-ATPase 12)
- RAB33B (RAB33B, member RAS oncogene family)
- RAPGEF2 (Rap guanine nucleotide exchange factor 2)
- REST (RE1 silencing transcription factor)
- RNF114 (ring finger protein 114)
- RPLP2 (ribosomal protein lateral stalk subunit P2)
- RXRB (retinoid X receptor beta)
- SACK1D (scaffolding CK1 anchoring protein D)
- SARAF (store-operated calcium entry associated regulatory factor)
- SGMS2 (sphingomyelin synthase 2)
- SLC38A2 (solute carrier family 38 member 2)
- SLC71A1 (solute carrier family 71 member 1)
- SPPL3 (signal peptide peptidase like 3)
- SRSF2 (serine and arginine rich splicing factor 2)
- SYPL1 (synaptophysin like 1)
- TBK1 (TANK binding kinase 1)
- TIAL1 (TIA1 cytotoxic granule associated RNA binding protein like 1)
- TRA2B (transformer 2 beta homolog)
- TRIB1 (tribbles pseudokinase 1)
- TTC33 (tetratricopeptide repeat domain 33)
- TUBG1 (tubulin gamma 1)
- UVRAG (UV radiation resistance associated)
- VAMP2 (vesicle associated membrane protein 2)
- WTAP (WT1 associated protein)
- ZBTB24 (zinc finger and BTB domain containing 24)
- ZBTB34 (zinc finger and BTB domain containing 34)
- ZBTB38 (zinc finger and BTB domain containing 38)
- ZFP36L1 (ZFP36 like 1 zinc finger CCCH-type)
- ZIC5 (Zic family zinc finger 5)
- ZNF217 (zinc finger protein 217)
- ZNF331 (zinc finger protein 331)
- ZNF367 (zinc finger protein 367)
- ZNF41 (zinc finger protein 41)
- ZNF569 (zinc finger protein 569)
- ZNF678 (zinc finger protein 678)

microRNA: hsa-miR-3924
